Organism: Homo sapiens
Source: GeneSigDB
Tissue: Colon
Study organism: Human
Platform: affy_U133A_2
Source paper: PMID 19050079, TableS21

Genes (45):
- CCL24 (C-C motif chemokine ligand 24)
- OBSL1 (obscurin like cytoskeletal adaptor 1)
- NFYC (nuclear transcription factor Y subunit gamma)
- MBD4 (methyl-CpG binding domain 4, DNA glycosylase)
- NDRG2 (NDRG family member 2)
- KLF13 (KLF transcription factor 13)
- SRPRA (SRP receptor subunit alpha)
- DLST (dihydrolipoamide S-succinyltransferase)
- HIP1R (huntingtin interacting protein 1 related)
- PARD6B (par-6 family cell polarity regulator beta)
- TSFM (Ts translation elongation factor, mitochondrial)
- PRKAB1 (protein kinase AMP-activated non-catalytic subunit beta 1)
- POSTN (periostin)
- RAB28 (RAB28, member RAS oncogene family)
- PLOD2 (procollagen-lysine,2-oxoglutarate 5-dioxygenase 2)
- U2AF2 (U2 small nuclear RNA auxiliary factor 2)
- ZNF236 (zinc finger protein 236)
- FOXO1 (forkhead box O1)
- MARCHF3 (membrane associated ring-CH-type finger 3)
- PARVB (parvin beta)
- MFN2 (mitofusin 2)
- RBMS1 (RNA binding motif single stranded interacting protein 1)
- RAI14 (retinoic acid induced 14)
- ATXN7L3B (ataxin 7 like 3B)
- GAS6 (growth arrest specific 6)
- CENPB (centromere protein B)
- TNFRSF10B (TNF receptor superfamily member 10b)
- SLC2A5 (solute carrier family 2 member 5)
- PANK3 (pantothenate kinase 3)
- FTH1P5 (ferritin heavy chain 1 pseudogene 5)
- PTPRA (protein tyrosine phosphatase receptor type A)
- TRIM36 (tripartite motif containing 36)
- SBF1 (SET binding factor 1)
- CIAPIN1 (cytokine induced apoptosis inhibitor 1)
- N4BP2L2 (NEDD4 binding protein 2 like 2)
- GRK6 (G protein-coupled receptor kinase 6)
- ARPC4 (actin related protein 2/3 complex subunit 4)
- FN1 (fibronectin 1)
- PTPN11 (protein tyrosine phosphatase non-receptor type 11)
- IL17RC (interleukin 17 receptor C)
- USP47 (ubiquitin specific peptidase 47)
- IQGAP1 (IQ motif containing GTPase activating protein 1)
- TNFRSF1B (TNF receptor superfamily member 1B)
- PRMT7 (protein arginine methyltransferase 7)
- NTM (neurotrimin)

Signature: Colon_Garman08_50genes
Table S2. The genes that constitute the predictor of colon cancer recurrence
